CCACCA tRNA nucleotidyltransferase activity
Pseudomonas aeruginosa PAO1, Gene Ontology annotations

Catalysis of the reaction: a tRNA with a 3' CCA end + 2 CTP + ATP = a tRNA with a 3' CCACCA end + 3 diphosphate.

Identifier: GO:0160016
Parent terms: is a cytidylyltransferase activity; is a catalytic activity, acting on a tRNA
Aspect: molecular function
Evidence codes: IBA biological aspect of ancestor; IEA electronic annotation

Genes annotated directly (1):
- cca (multifunctional tRNA nucleotidyl transferase/2'3'-cyclic phosphodiesterase/2'nucleotidase/phosphatase): enables, IBA; IEA
